Transcription factor: Alx1 (ALX homeobox 1)
Species: Mus musculus
Database: DoRothEA, low-confidence levels D and E
Confidence scale: A (highest, curated) to E (lowest, predicted from motifs or co-expression)

Confidence E, positive mode of regulation (752):
2310057J18Rik, 3110001I22Rik, Aadacl2, Aanat, Abca1, Abca13, Abcc4, Abcg1, Abhd3, Abtb3, Acad10, Acad11, Acad12, Acsm3, Actr3b, Adam20, Adam25, Adam39, Adamts9, Add1, Adgre1, Adh1, Agbl5, Agr3, Agtpbp1,
Ak2, Akirin2, Akp3, Akr7a5, Alb, Alcam, Alg10, Alg14, Alpi, Alppl2, Amelx, Anapc16, Angptl2, Angptl6, Anks1, Anxa10, Api5, Aplf, Arap2, Arhgap12, Arhgap32, Arl13a, Arl4d, Armc3, Arpp21,
Art3, Arxes1, Arxes2, Atad5, Atf7ip, Atosa, Atp11b, Atp11c, Atp12a, Atp5f1a, Atp6ap1l, Atp6v0d1, Atp7b, Auts2, Axdnd1, Azi2, Baat, Babam1, Bace2, Baz1a, Bcl9, Bclaf3, Bfar, Bhlhe40, Bltp1,
Brcc3, Btbd10, Btbd3, C330018D20Rik, Ca1, Cables1, Cacna1d, Card10, Cast, Cblb, Ccdc172, Ccdc190, Ccdc198, Ccdc81, Ccdc88a, Ccdc91, Ccl17, Ccnb1ip1, Ccnl1, Ccr6, Ccr8, Cd14, Cd302, Cd320, Cd36,
Cd96, Cdc7, Cdca7, Cdca7l, Cdh17, Cdh19, Cdk13, Cdk15, Cdk19, Cdk5, Cdk8, Cdkn2c, Cds1, Cenpe, Cep290, Cep85l, Cept1, Cfap61, Cfap91, Chd7, Chi3l1, Chic1, Chmp7, Chn1, Chrna4,
Chrne, Chst11, Clasp2, Clcn5, Clec4d, Clip1, Clip4, Clpb, Clvs2, Cmtm4, Cmtr1, Cnih1, Cnp, Cntrl, Col14a1, Col4a6, Copb1, Cops2, Coxfa4l3, Cped1, Cpne3, Crhbp, Crygc, Csgalnact1, Csnk1a1,
Cstf2t, Ctdspl2, Ctnnal1, Ctnnbl1, Ctnnd1, Cux2, Cxcl13, Cyfip2, Cyld, Cyp20a1, D030056L22Rik, D130043K22Rik, Dab1, Dazap2, Dbx1, Dcaf17, Dct, Dctn2, Dcx, Ddi2, Defb18, Dennd5b, Dhrs2, Dhrs7, Dhx15,
Dhx32, Dicer1, Dip2c, Dlc1, Dld, Dlgap1, Dmd, Dnajc1, Dnajc2, Dnajc6, Dnm3, Dock10, Dock9, Dpp8, Drc3, Drgx, Dse, Dtna, Dus4l, Dyrk1a, Dzip1, Dzip3, Eda, Efcab7, Efhc1,
Elf1, Elf2, Elmo1, Enah, Eomes, Erc2, Ercc4, Esco2, Etf1, Etl4, Evi2, Evi2a, Evi2b, Fabp2, Fam236e, Far2, Fbxo9, Fbxw7, Fcer1a, Fcgr4, Fgd3, Fn1, Fndc3a, Fntb, Foxp2,
Frmd4a, Frmd6, Fryl, Gabrb3, Galk2, Galnt14, Garnl3, Gcnt2, Gfi1, Gfm1, Gngt1, Golm1, Gon4l, Gpc5, Gpc6, Gpm6b, Gpr65, Gpr68, Grb14, Grik1, Grwd1, Gulp1, H2bc14, H3c11, Habp2,
Hdac7, Hdac9, Hdc, Heg1, Hfe, Hif1an, Hikeshi, Hmga1, Hmga1b, Hmgcr, Hnf1b, Hnrnpr, Hook1, Hrh2, Hs3st5, Hspd1, Ice2, Idh3a, Ifngr2, Ighmbp2, Il17f, Il17rd, Il19, Il1f10, Il22,
Il22b, Il24, Immt, Ints3, Ints6, Intu, Iqschfp, Irx4, Irx5, Itga4, Itga7, Itpr1, Jam3, Jhy, Kank1, Kbtbd11, Kcnh1, Kcnn3, Kcnt2, Kctd3, Kif2a, Klf7, Klhdc2, Klhl12, Klhl29,
Klhl34, Klhl5, Kmt2e, Krt1, Krtap26-1, Lair1, Lama3, Lamb1, Larp1b, Larp7, Lats1, Lbx1, Lca5l, Ldb1, Lgals8, Lhfpl1, Lix1, Lman2l, Lnpep, Lonp2, Lonrf2, Loxhd1, Lpcat2, Lrif1, Lrrc49,
Lrrc66, Lrtm1, Lsm12, Lsm6, Lyg2, Lypd6b, Mab21l1, Mael, Malsu1, Map3k7, Map4k4, Marchf11, Marcks, Mark3, Mbd3l1, Mbnl1, Mcf2, Mctp1, Mcts1, Mdga2, Medag, Memo1, Mepe, Mesp2, Mettl24,
Mfsd6, Mgat4c, Mgst1, Mitf, Mkrn3, Mlip, Mllt10, Mmrn1, Mms22l, Moap1, Mpp2, Mr1, Mrln, Mroh9, Mrpl22, Mrps28, Msi2, Mtf2, Mtfp1, Mtg1, Mthfd2l, Mthfs, Mthfsl, Mtmr4, Mtrex,
Muc20, Myb, Mycbp2, Myf6, Myh11, Myo18b, Myo1h, Myo3b, Myo9a, Myocd, Myog, Nabp1, Natd1, Nbea, Nbeal1, Ncald, Ncoa2, Ncoa6, Ndufs1, Nedd4l, Nek11, Nfkbiz, Ninl, Nipal1, Nipsnap3b,
Nlgn2, Nlrc4, Nme4, Nme9, Nnmt, Nono, Npc1, Nr2c1, Nsd1, Ntm, Ntrk2, Nxf1, Nxf3, Nxph1, Oc90, Opa3, Or10ag2, Or10ag54, Or10ag55, Or10ag56, Or10ag57, Or10g1, Or10g1b, Or10x1, Or10x4,
Or11h4, Or11h4b, Or13a1, Or13ae2, Or2at4, Or4c10, Or4c3, Or4f17, Or4f4-ps1, Or4f4b, Or5b12, Or5b12b, Or5k1, Or5k1b, Or5p57, Or5p80, Or6c3, Or8g17, Or8g18, Or8g19, Or8g20, Or8g21, Or8g22, Or8g23, Or8g26,
Or8g27, Or8g28, Or8g30, Or8g32, Or8g34, Or8j3, Or8j3b, Or8j3c, Osbpl1a, Osbpl5, Ostc, Otud7a, P2ry12, Palld, Pamr1, Pan3, Pate4, Patj, Pbrm1, Pccb, Pcdh18, Pcdha1, Pcdha11, Pcdha7, Pcdha8,
Pcgf3, Pclo, Pcmtd1, Pcnx2, Pde11a, Pde1a, Pdha1, Pfdn4, Pfkp, Pgbd5, Pgk1, Pgm2l1, Phf20l1, Picalm, Pik3cg, Pithd1, Pjvk, Pld1, Plekha5, Plekha7, Plpp6, Plxnc1, Pmepa1, Pnlip, Pnliprp1,
Polr3b, Pparg, Ppef1, Ppef2, Pphln1, Ppp1r11, Ppp1r12a, Ppp1r1b, Ppp1r8, Ppp4r3a, Prepl, Prickle1, Prkacb, Prkg1, Prmt8, Prox2, Prpf18, Prss56, Psmg4, Ptcd3, Ptdss1, Pth2r, Qser1, Qtgal, Rab27a,
Rab30, Rabep2, Rabgap1l, Rad51ap2, Rae1, Ranbp9, Rap1b, Rapgef2, Rb1, Rbfox1, Rbl2, Rbms1, Rbmy, Rcor3, Reck, Repin1, Retnla, Retnlb, Retnlg, Rfpl4, Rftn1, Rfx3, Rgs12, Rgs7bp, Rhag,
Rims1, Rims2, Ripk2, Ripor3, Rit2, Rngtt, Rnls, Rprd1a, Rps19bp1, Rps6ka6, Rptn, Rs1, Rtn1, Ryr1, Samd9l, Sars1, Sbds, Schip1, Scmh1, Scn1a, Scn3a, Sec23a, Sec23b, Sec24d, Sel1l3,
Senp1, Senp7, Septin6, Serac1, Serpinb9, Serpinb9b, Serpinb9c, Serpinb9d, Serpinb9e, Serpinb9f, Serpinb9g, Serpinb9h, Setd4, Sgcb, Sgcd, Sgcg, Shox2, Shroom3, Siglecg, Sipa1l1, Slamf6, Slamf7, Slc12a1, Slc13a3, Slc17a2,
Slc26a10, Slc35c1, Slc41a2, Slc43a1, Slc46a3, Slc4a2, Slc51a, Slc5a12, Slc6a13, Slc71a2, Slco1a1, Slco1a4, Slco1a5, Slco1a6, Slco1b2, Slit3, Slu7, Smg1, Smg6, Smim8, Smndc1, Snx3, Sorl1, Sostdc1, Sox15,
Sp8, Spef2, Sptbn1, Sqor, Sra1, Srsf3, St8sia3, Stap1, Stard13, Stim2, Ston2, Susd6, Svep1, Sytl4, Taar5, Taar8a, Taar8b, Taar8c, Taf7l, Taf7l2, Tafa2, Tank, Tasor, Tbc1d5, Tbr1,
Tcf12, Tek, Terb2, Tex15, Tex47, Tfap2d, Tfdp2, Tg, Tgfbr3, Thap1, Thtpa, Tk2, Tle3, Tle4, Tlr2, Tm4sf4, Tmc1, Tmc3, Tmem126a, Tmem179, Tmem219, Tmem232, Tmem26, Tmem263, Tmprss11e,
Tmprss15, Tmprss3, Tmtc1, Tmx4, Tnik, Tnks, Togaram2, Tpd52, Tpx2, Tra2a, Tram1l1, Trdn, Trim36, Trim38, Triml2, Trmt11, Trmt9b, Tub, Tusc3, Txnrd1, Tyw1, Uba5, Ube2k, Ube3b, Ubr3,
Ugp2, Ugt2a1, Unc5cl, Upk1b, Usp25, Usp31, Usp47, Usp9y, Vangl2, Vars2, Vcl, Vezt, Vnn1, Vps37a, Vtcn1, Vwa3b, Vwa8, Wapl, Washc1, Wdhd1, Wdr37, Wdr7, Wdr93, Wtap, Wwc2,
Yju2b, Ykt6, Zar1l, Zbtb20, Zfhx3, Zfp217, Zfp219, Zfp384, Zfp407, Zfp46, Zfp59, Zfp60, Zfp607a, Zfp607b, Zfp622, Zfp626, Zfp64, Zfp65, Zfp692, Zfp850, Zfp853, Zmat1, Zmym5, Zmynd8, Zng1,
Zranb1, Zscan10
